STK26 (serine/threonine kinase 26)
Homo sapiens, KEA3, ARCHS4.coexp library

Content: genes co-expressed with the kinase across public RNA-seq samples

Co-expressed genes (300):
ABCE1, ABHD12B, ABRACL, ABRAXAS1, ACTR2, ADA, ADAMTS19, ADSS2, AGPAT5, AHCY, AK4, AMD1, ANAPC1, ANOS1, ANP32A, AP1S2, API5, ARHGAP11A, ARID3B, ARL5B, ATP11C, AZIN1, B3GNT2, BCAT1, BLM,
BTF3, BUB1, BUB1B, BZW1, C13orf42, CBX2, CBX3, CCNA2, CCNG1, CCT4, CCT5, CCT7, CCT8, CD24, CD48, CDC123, CDC25A, CDC6, CDC7, CDCA7, CDCA7L, CDYL, CENPU, CHAF1A, CHML,
CLDN6, CMTM6, CNMD, CNOT1, CPSF6, CRIPTO, CSE1L, CYP2S1, DCAF13, DCP2, DCPH1, DDX21, DDX3X, DEK, DEPDC1, DESI2, DHX15, DHX9, DIAPH1, DIMT1, DLAT, DNA2, DNMT3B, DPPA4, DSCC1,
DTL, E2F3, EEF1A1, EEF1G, EIF1AX, EIF2S3, EIF3E, EIF3M, EIF4B, EPHA1, ETF1, EXO1, FANCI, FUBP1, FZD7, G3BP1, G3BP2, GALNT7, GDI2, GGCT, GINS1, GLO1, GMPS, GPC4, H2AZ1,
HEATR1, HELLS, HHLA1, HMGB1, HMGB3, HMMR, HNRNPA1, HNRNPA2B1, HNRNPAB, HNRNPC, HNRNPF, HNRNPK, HNRNPL, HNRNPU, HSP90AB1, HSPA9, HSPD1, IDH1, IGF2BP1, IGF2BP3, IMPDH2, IPO5, IPO7, IQGAP2, JARID2,
KDM1A, KIF11, KIF20B, KIF2A, KPNB1, L1TD1, LAPTM4B, LARS1, LBR, LDHB, LIN28A, LIN28B, LMNB1, LRPPRC, LRRK1, LTA4H, LYPLA1, MAD2L1, MAPK6, MASTL, MBTD1, MCM3, MCM4, MCM5, MCM6,
MCMBP, MDN1, MINPP1, MIS18BP1, MOB1A, MRPL3, MSH2, MSH6, MTHFD2, NAA50, NACA, NAE1, NAP1L1, NBN, NCAPD2, NCAPG2, NCOA4, NDC1, NEMP1, NKX1-2, NLN, NOL11, NOLC1, NONO, NPM1,
NPM3, NR6A1, NRAS, NSUN2, NUDCD1, NUDT21, NUFIP2, NUP153, NUP155, NUP160, NUP205, NUP210, NUP50, NXT2, OPA1, ORC1, PAICS, PARP1, PARPBP, PAWR, PCNA, PCNP, PDE7A, PHC1, PHF6,
PI4K2B, PLEK, PMAIP1, PODXL, POLR3G, PPP1CC, PRKDC, PRMT1, PRPF40A, PRPS1, PSIP1, PSTPIP2, PTBP3, PTGES3, RAD51AP1, RAN, RAP2C, RBBP4, RBM12, RBM27, RBPMS2, RCC1, RCC2, RFC3, RNF138,
RPA1, RPL10A, RPL12, RPL29, RPL4, RPL5, RPLP0, RPS3A, RPS4X, RPS6, RRP1B, RSL24D1, SAE1, SALL2, SALL4, SEPHS1, SERBP1, SET, SFPQ, SINHCAF, SKA3, SLC16A1, SLC25A13, SLC2A3, SLC38A1,
SLC7A3, SMARCC1, SP3, SPCS3, SPIN4, SRP9, SRSF1, SRSF10, SSB, STT3B, SUPT16H, SYNCRIP, TAF4B, TARS1, TCEA1, TERF1, TFAM, TMEM167A, TMPO, TMX1, TNPO1, TOPBP1, TPT1, TRIM28, TRIM71,
U2SURP, UBA2, UBE2E1, UGP2, USP1, USP44, USP9X, VASH2, VCL, VRK1, VRTN, WDHD1, WDR75, XPO1, XPOT, XRCC5, XRCC6, ZBTB34, ZDHHC20, ZFAND1, ZFP42, ZIC3, ZNF146, ZNF736P2Y, ZSCAN10
